GO term: tRNA dihydrouridine synthase activity
Species: Mus musculus
Database: Gene Ontology annotations
Description: Catalysis of the reaction: a 5,6-dihydrouridine in tRNA + NAD(P)+ = a uridine in tRNA + H+ + NAD(P)H.
Identifier: GO:0017150
Parent terms: is a RNA dihydrouridine synthase activity; is a catalytic activity, acting on a tRNA
Child terms with annotated genes: tRNA-dihydrouridine16 synthase activity (1); tRNA-dihydrouridine17 synthase activity (1); tRNA-dihydrouridine20 synthase activity (1); tRNA-dihydrouridine47 synthase activity (1); tRNA-dihydrouridine20a synthase activity (1); tRNA-dihydrouridine20b synthase activity (1)
Aspect: molecular function
Evidence codes: IBA biological aspect of ancestor; IEA electronic annotation; ISO sequence orthology; ISS sequence or structural similarity

Genes annotated directly (4):
- Dus1l (dihydrouridine synthase 1 like): enables, IEA; IBA
- Dus3l (dihydrouridine synthase 3 like): enables, IEA; IBA
- Dus2 (dihydrouridine synthase 2): enables, IEA; ISS; IBA; ISO
- Dus4l (dihydrouridine synthase 4 like): enables, IEA; IBA
